Set: cell proliferation
Species: Homo sapiens
Database: Harmonizome dataset GO Biological Process Annotations 2015
Description: The multiplication or reproduction of cells, resulting in the expansion of a cell population. (Gene Ontology, GO_0008283)
Link: http://amigo.geneontology.org/amigo/term/GO:0008283
Set type: biological process

Genes (636):
CREG1, BTBD10, ARX, USP28, RPS6KA1, TNFSF13B, CCND1, DMBT1, TWIST1, ESRRB, IFNA6, ASCL1, ITGAD, KIF2C, PTK2B, WDR12, DBN1, DAGLA, CTNNB1, MKI67, GCG, FGF5, CR2, UBE2L3, IFNA10,
AURKB, MIA, ERN1, TACC1, MTSS1, SRRT, THPO, RORA, MTCP1, DICER1, NPR3, USP8, IFNA16, TGFBR3, LGI1, TNFRSF4, GNB1, IL23A, CD79A, ANGPT4, ZEB1, CBFA2T3, IFNE, TNFSF11, BCAR1,
ELF4, IMPDH1, CRTAM, MRE11, DAB2, FGF7, ACVR2A, FURIN, RACGAP1, CITED1, IFNA21, ANXA7, WNT1, LHX5, MAP3K20, RHBDF1, HSPD1, MAPRE2, TSPAN1, TACSTD2, TGFB1, DISC1, FABP7, DAZAP1, ALKBH3,
BMP4, EPS15, GNL3, CHUK, HGF, LRRC17, MAPRE1, GINS4, BUB1B, NANOG, WNT16, SORL1, IGFBP5, VTI1B, ABCB1, ZNF503, GPC3, ARTN, IRS2, E2F8, TPX2, FIGNL1, CXCL12, BMP2, TFAP2C,
IFNA7, GINS1, IL9R, FBXW8, TUSC2, SIX3, ITGA2, FGFR2, IFNA5, LIPA, TGFA, CD86, EGFR, POLA1, RASGRP4, PAX1, AXIN2, CSPG4, NPPC, SMAD4, MIF, CDK9, HAND2, GNAI2, IGSF8,
THAP1, NF2, TNFSF18, DIPK2A, PTPRC, PLCL2, CXCR4, PAK5, STAT4, EREG, CDK5RAP3, CER1, RRN3, MAP3K11, BRCA2, IGFBP3, TCF7L2, TBX1, MAS1, HNF1B, HHEX, CNOT11, CRIP1, DAGLB, RNF43,
ALK, MXD1, OGFOD1, ERBB2, SPHK2, EML1, DCTN2, IRF2, FZD6, MYH10, RAF1, PSEN1, COL8A1, CTC1, IFNA17, ID4, F2RL1, DACH1, BOP1, UBE2V2, NEUROD4, PTCH1, DOCK8, ID2, CHRM3,
CCKBR, AMELX, DUSP22, RBBP7, GLI2, BTN3A1, KITLG, IL5RA, CD180, LEF1, PALB2, PDS5B, NAA35, GNAT1, GPC4, TP53, NCSTN, FOXC1, CDV3, BAX, FGF4, FKBP1B, CCND3, DOCK2, S100B,
GRHL2, IGF1, EPHB1, C5AR1, KHDRBS1, GFI1B, DDIT4, NKX3-1, ZFP36L2, SDR16C5, ECD, SRGAP2, BUB1, BMPER, SIDT2, CYP1A1, MECOM, PDAP1, HDGFL3, IFNK, PELO, TGFB2, APPL2, GAB1, GPX1,
ADRA1B, WNT7A, ACE, MMP16, LY86, GSTP1, CDH13, PROK2, FBXL7, LAMP3, UNCX, MATK, IMPDH2, TSPO, CD34, SHH, BHLHE41, GNG2, P2RX7, SEMA5A, NRARP, TACC3, CCN1, FSHB, FGF10,
GLUL, PIK3CG, DDR2, ORC3, UBR5, LGI4, NES, ELF5, ITGB2, ZEB2, SCRIB, KIT, IL6, RAPGEF3, BMP7, BAK1, RUNX1, COPS2, LIPG, XRCC5, SETMAR, CXCL1, IFI16, MEGF10, CADM1,
MED1, PAK4, WNT7B, CUL1, RAC1, AZI2, HMOX1, FAP, YME1L1, EMP2, AGT, CDK3, PRKCD, MDM4, ASCC3, EDNRA, PAK1IP1, PITX2, BLZF1, FRS2, ARIH2, RPL23A, ERCC2, ELN, ENTPD5,
RPS6, MMP14, UCN2, DPH1, TENM4, CDC25C, EIF2S2, WNT2B, PCNA, PES1, PRDM4, REG1B, TCF19, GBX2, GMNC, AKT1, PPARD, TNFSF4, SYK, ZNRF3, FKBP1A, FZD9, NRDC, WNT5A, KRT2,
IL7R, TGFBI, NUDC, HDGF, NASP, TEK, CSF1, GOLPH3, PROX1, LRP1, AREG, NOTCH1, PDK1, NBN, CDC27, PRKAR1A, ZFP36L1, CCN2, SLC29A2, FOXN1, FGFR3, BAD, RASGRF1, SOX9, INSL4,
BTRC, NDE1, ISG20, TYR, AR, PDGFRB, CSE1L, CDK11B, IL10, TNF, UHRF1, MT3, SMAD1, CTF1, DNPH1, ERG, ZBTB32, LGR4, INSIG1, CHRM4, IHH, MSX1, HELLS, CD276, IFNB1,
CUL5, TXLNA, TRNP1, CD70, MELK, RXRB, RC3H1, SCARB1, ESR1, CUZD1, PRPF19, SIX2, ILK, ZPR1, EMX2, PDGFB, CD40LG, CDC14A, CLK1, PPP3CB, NCF1, WNT10B, MALT1, IFNAR2, SLC11A1,
ARHGEF1, NAA60, PSMG1, PRMT5, MNAT1, PYY, LIG4, SP2, SH2D2A, TNFSF9, SART3, SERPINF1, LMNTD1, FSCN1, NDP, EHF, ENPEP, STAT3, BCL2L1, IFT20, LOXL2, FYN, USPL1, CMC4, SFRP2,
CDK5, CDK5R1, OCA2, NDEL1, ACVRL1, CD160, DLG1, ABL1, CLU, FER, ZMYND11, DLGAP5, FRAT2, BIN1, CITED2, PAFAH1B1, GAPT, RC3H2, INTS1, RRM1, HTR1A, FES, TK1, PRL, EGR1,
CEBPB, PLXNB2, KRT16, DTYMK, MPL, HRAS, HPRT1, STC1, LAMA5, SETDB1, NDRG4, COL8A2, IL15, PRKD1, NCAPG2, VEGFD, PDZK1, TRIM27, DLX5, CKLF, C6orf89, MVP, TNFSF8, EPHA2, LTK,
SBDS, LHX9, APPL1, IFNW1, LARP1, TXN, MRM2, YAP1, TBX20, NKX6-1, TNFRSF17, GRPR, KLK8, KDM1A, STAT1, CERT1, MEF2C, MAP4K1, LMX1B, GAS6, TACC2, SKP2, EMP1, UCHL1, OSM,
MCM10, CSGALNACT1, IRF6, PLK1, HMGA2, MET, TBK1, SOX4, CDK7, TFDP1, SKI, SAMD9L, CRIP3, FERMT1, CKS1B, ACSL6, KIF14, DKC1, FST, RETNLB, FGF6, NOX5, USP13, IL2RA, E4F1,
SIPA1, COL4A3, APOA1, ITGB1BP1, HHIP, AMBN, SATB1, JUNB, ITGAM, IFNA14, TRIM71, NKAP, TRAIP, BCL2, WNT3A, STAT6, CENPF, BRD4, RIPK2, TLR4, CD81, EVI5, BMP10, ERCC1, PIM2,
STIL, UHRF2, RPS27, IL1A, PTEN, PAX3, PRDX1, CKS2, PIM1, SRA1, HOXB4, PEMT, SOX11, CD74, PPP1R8, SRC, PRKX, SALL4, MORF4L1, EPS8, REG3A, FGF8, CTPS1, BYSL, NAB2,
IGFBP4, CD5, ANGPTL8, PRG4, BOK, RAP1B, WNT4, GLI3, CDC25A, PTPN6, CDC16, ACHE, LRP2, PICALM, LILRB1, PDXK, KLF10, DMRT1, MS4A1, HLCS, NR6A1, KIF15, CHRM5, TNFSF14, OSR1,
CD151, ADK, RAG2, PDPN, NPY, PSMB10, MAPK1, ADRA1D, PLCE1, PA2G4, PCNT, POC1B, IFNA4, MCM7, BST2, IFNA8, OSR2, CSF1R, ITGAL, BCAT1, CHRM1, FZD3, KAT2A, TP63, TAF8,
FLT3, FOXC2, NKX2-5, SLC39A5, IL15RA, CD40, ERBB4, BCL2L2, MAP2K1, ROS1, POLR3G
